Set: ibdrelated
Species: Homo sapiens
Database: Harmonizome dataset GeneRIF Biological Term Annotations
Set type: biological term
Association: gene-biological term associations from literature-supported statements describing functions of genes
Measurement: association by literature curation

Genes (7):
- NTS (neurotensin)
- CCNE1 (cyclin E1)
- CDKN1A (cyclin dependent kinase inhibitor 1A)
- GZMB (granzyme B)
- CDKN1B (cyclin dependent kinase inhibitor 1B)
- SMAD7 (SMAD family member 7)
- CCND1 (cyclin D1)
